DDX5
Homo sapiens, miEAA, TransmiR Transcription factors precursor

microRNAs (145):
hsa-mir-4639, hsa-mir-4743, hsa-mir-4714, hsa-mir-6125, hsa-mir-4317, hsa-mir-4797, hsa-mir-4708, hsa-mir-4327, hsa-mir-5690, hsa-mir-1200, hsa-mir-586, hsa-mir-5704, hsa-mir-3115, hsa-mir-591, hsa-mir-1471, hsa-mir-126, hsa-mir-4468, hsa-mir-6718, hsa-mir-4463, hsa-mir-3160-1, hsa-mir-3151, hsa-mir-8082, hsa-mir-6084, hsa-mir-3606, hsa-mir-6505,
hsa-mir-4287, hsa-mir-5584, hsa-mir-3155a, hsa-mir-140, hsa-mir-6866, hsa-mir-6082, hsa-mir-4796, hsa-mir-1296, hsa-mir-1299, hsa-mir-4485, hsa-mir-449c, hsa-mir-561, hsa-mir-1302-11, hsa-mir-661, hsa-mir-6805, hsa-mir-579, hsa-mir-4742, hsa-mir-6746, hsa-mir-548p, hsa-mir-5681b, hsa-mir-340, hsa-mir-4431, hsa-mir-3198-2, hsa-mir-1228, hsa-mir-1912,
hsa-mir-6721, hsa-mir-592, hsa-mir-609, hsa-mir-6513, hsa-mir-3941, hsa-mir-3162, hsa-mir-548al, hsa-mir-3121, hsa-mir-1245a, hsa-mir-4803, hsa-mir-4786, hsa-mir-325, hsa-mir-4304, hsa-mir-361, hsa-mir-5088, hsa-mir-3614, hsa-mir-548au, hsa-mir-4438, hsa-mir-548j, hsa-mir-6503, hsa-mir-6742, hsa-mir-3610, hsa-mir-3974, hsa-mir-4694, hsa-mir-6734,
hsa-mir-3648-2, hsa-mir-1294, hsa-mir-182, hsa-mir-1255a, hsa-mir-663a, hsa-mir-4706, hsa-mir-449b, hsa-mir-7706, hsa-mir-216a, hsa-mir-12125, hsa-mir-217, hsa-mir-3650, hsa-mir-16-1, hsa-mir-6812, hsa-mir-548t, hsa-mir-1287, hsa-mir-6893, hsa-mir-4768, hsa-mir-4534, hsa-mir-6729, hsa-mir-4526, hsa-mir-4506, hsa-mir-3165, hsa-mir-148b, hsa-mir-3198-1,
hsa-mir-4326, hsa-mir-9985, hsa-mir-3074, hsa-mir-6749, hsa-mir-10396a, hsa-mir-454, hsa-mir-21, hsa-mir-4688, hsa-mir-4481, hsa-mir-3183, hsa-mir-6837, hsa-mir-4644, hsa-mir-151b, hsa-mir-4330, hsa-mir-1264, hsa-mir-6715b, hsa-mir-4511, hsa-mir-6757, hsa-mir-26a-1, hsa-mir-4697, hsa-mir-4467, hsa-mir-1236, hsa-mir-6811, hsa-mir-6829, hsa-mir-550a-1,
hsa-mir-4759, hsa-mir-3122, hsa-mir-3133, hsa-mir-590, hsa-mir-759, hsa-mir-6715a, hsa-mir-449a, hsa-mir-15a, hsa-mir-4744, hsa-mir-4490, hsa-mir-7973-2, hsa-mir-5591, hsa-mir-629, hsa-mir-1301, hsa-mir-7-1, hsa-mir-554, hsa-mir-6852, hsa-mir-619, hsa-mir-675, hsa-mir-6890
